Organism: Homo sapiens
Source: Alliance of Genome Resources disease annotations
Evidence codes: IAGP association of genotype and phenotype; IEA electronic annotation

Associated genes (1):
- SMARCAL1 (SNF2 related chromatin remodeling annealing helicase 1): implicated, IAGP PMID:11799392; IAGP | implicated via orthology, IEA based on Marcal1 (Dme), Smarcal1 (Mmu), smrc-1 (Cel)

Disease: Schimke immuno-osseous dysplasia
A spondyloepiphyseal dysplasia characterized by short stature with hyperpigmented macules, unusual facies, proteinuria with progressive renal failure, lymphopenia with recurrent infections, and cerebral ischaemia. It has material basis in mutations in the SMARCAL1 gene.
Identifier: DOID:0060490
Synonyms: immunoosseous dysplasia Schimke type; Schimke immunoosseous dysplasia; Schimke syndrome; SIOD; SMARCAL1-RELATED DISORDER; spondyloepiphyseal dysplasia - nephrotic syndrome
Parent terms: is a autosomal recessive disease; is a spondyloepimetaphyseal dysplasia; is a nephrotic syndrome; is a arteriosclerosis; is a primary immunodeficiency disease; is a pulmonary embolism
